# ZNF318 (zinc finger protein 318)

Organism: Homo sapiens
Source: ChEA3 tissue library, lymphatic
Content: genes co-expressed with the factor in samples of this tissue

Co-expressed genes (300):
IGKV3D-11, IGKV1D-33, LINGO3, BTLA, FCRL1, AC002400.1, IGHGP, IGHG1, MGAT5, COL19A1, TP53INP1, RCSD1, RPL41P2, BTBD6P1, STX7, IGHG3, PPM1K, YES1P1, IFI44L, KRTAP4-16, PNPLA7, AP000769.1, IGLL5, CH17-212P11.4, ARID1B,
TMEM131, PARP14, CFLAR, RP11-438F14.10, XAF1, FAM53B, MICAL3, SMAP2, FCHSD2, ST6GAL1, IQSEC1, TTLL9, BMP2K, PRKCE, ICOSLG, WDR27, IGHV3-16, IFNLR1, C12orf42, IGHG4, SMG1, CTB-49A3.1, RP11-144H23.2, TLR7, FGD2,
ORAI2, IGLV3-22, ZNF107, PARP15, TRAK1, GRK3, IGLV2-23, MYCBP2, AC009022.1, ZDHHC4P1, BLOC1S6, SMCHD1, ELK4, MARCHF1, OR2T10, CTC-281F24.3, SAMD9L, IGHD, TTN, CTB-133G6.1, LPIN1, RP11-460N20.3, DENND3, IGLC3, PDE7A,
WDFY4, IGHV3-53, HLA-DQA1, OR2T11, RP11-564A8.4, ATF7IP, RESF1, PCF11, ZNF506, TBPL2, TRIM38, ZFC3H1, RUFY4, SRRM2, GGA2, SLC15A4, KMT2D, OR2T35, OGA, SP100, PIK3C2B, USF3, LPAR5, TNFRSF13C, BPTF,
IGKV1-39, SNX29, OR2AS2P, USP12, AC141272.1, LAPTM5, ESR2, RP11-480N24.4, TRANK1, AC016991.1, NPAP1P6, ZNF791, RPS2P28, TMEM268, INPP5D, ATM, ANKRD11, DENND4A, ARL10, ASH1L, SPDYE10, CYSLTR1, IGLV4-69, TPMTP2, TNRC6B,
RP1-315G1.1, BCL2L11, IQCN, RP11-534L6.3, LRRN2, JADE3, HNRNPA1P49, MORC4, PRAG1, ITPR1, ZNF814, AC011816.1, LRRC18, BRD4, CTD-2117L12.3, CHD2, RP11-497H16.5, BTN2A2, RP11-564A8.8, LNPEP, LRCH3, SETX, TBC1D8B, PHC3, KDM4B,
XKR9, HCG4P8, NDUFB4P6, MARF1, BOD1L1, SETP11, TRIM22, RAB11FIP4, PRCD, RP11-950K24.2, IGHV2-70, AC011933.2, IGLV1-44, CCSER1, TMEM45A, FP325331.1, LL22NC03-88E1.17, ARID1A, PRRC2C, HLA-DOA, OTUD4P1, OR2C1, MTND3P5, PSG2, POU2AF1,
SSH2, SIDT1, ATP9B, SIDT2, RBM33, TSPYL6, MS4A4E, RP11-72I8.2, RP11-511H9.3, FBXW7, ANKRD44, UGT8, USP34, RAB30, ZNF708, SIPA1L3, ZNF594, IGLV2-11, GVINP1, CDK13, IGKV1-13, TUT4, IGLC2, BNIP3P25, IKZF3,
EP300, UBR4, IGLV2-8, MIPOL1, IGHV1-69, ZNF469, ATP6V0CP1, CCDC141, SHISAL2A, MEIS2, ZC3H12D, UBAP1L, C4orf36, SFT2D2, RP11-57A19.4, TTC21A, PTPN2P1, CD19, PRKD2, MS4A14, SEL1L3, TEP1, MS4A1, RP11-198M15.1, EP400,
C15orf40, HTN3, SMG1P4, ARRDC5, RP11-460N11.2, ARL17A, SMG1P5, SLC38A1, RP11-761N21.2, SMCR8, ZNF587, ZNF233, DGKD, CIITA, BAZ2A, TFEB, SOD2, FAM241A, MDN1, FMNL3, IGHV3-11, RERE, RP3-359N14.1, MEF2A, PARVG,
RP5-1198O20.5, LRRC37A4P, CDK12, RP11-12J10.3, CREBBP, RP11-325O24.5, COA1, STAT2, REL, VPS13C, PRRC2B, RPAP2, ITSN2, RUNDC1, ZNF439, RP11-50I19.1, IGKV5-2, RP11-33O4.2, MPV17L, GRAPL, SLC38A9, IGHV3OR16-8, XXBAC-BPG246D15.9, ORC4, ADAR,
ZCCHC2, ZNF737, MDM4, IGLV1-47, CTD-2245F17.3, BRWD3, CYB5R5, NPIPB4, CIR1P2, RP11-293A21.2, ZNF207, RP11-325P15.1, HLA-V, BTBD18, CH507-9B2.1, ZNF780B, IGLV3-21, INO80, ZNF418, DDX17, CLEC2D, IGKV2-18, KPNA5, METTL21A, RP11-34E5.4
